Organism: Sus scrofa
Source: Gene Ontology annotations
Aspect: molecular function
Evidence codes: IEA electronic annotation

Genes annotated directly (2):
- CDC50B (cell division cycle 50 P4-ATPase accessory subunit B): enables, IEA
- CDC50A (cell division cycle 50 P4-ATPase accessory subunit A): enables, IEA

Further genes annotated to more specific terms (2):
ATP11A, ATP8A1

GO term: aminophospholipid flippase activity
Enables the transfer of aminophospholipids from the exoplasmic to the cytosolic leaflet of a membrane, using energy from the hydrolysis of ATP. Aminophospholipids contain phosphoric acid as a mono- or diester and an amino (NH2) group.
Identifier: GO:0015247
Parent terms: is a flippase activity
Child terms with annotated genes: phosphatidylserine flippase activity (2)
